Gene set: taste
Organism: Homo sapiens
Source: Harmonizome dataset GeneRIF Biological Term Annotations
Set type: biological term
Association: gene-biological term associations from literature-supported statements describing functions of genes
Measurement: association by literature curation
The series of events required for an organism to receive a gustatory stimulus, convert it to a molecular signal, and recognize and characterize the signal. Gustation involves the direct detection of chemical composition, usually through contact with chemoreceptor cells. This is a neurological process. (Gene Ontology, GO_0050909)

Genes (38):
- AMY1A (amylase alpha 1A)
- C6orf15 (chromosome 6 open reading frame 15)
- CA6 (carbonic anhydrase 6)
- CALHM1 (calcium homeostasis modulator 1)
- CCK (cholecystokinin)
- CD36 (CD36 molecule (CD36 blood group))
- CNR1 (cannabinoid receptor 1)
- FFAR4 (free fatty acid receptor 4)
- GABBR1 (gamma-aminobutyric acid type B receptor subunit 1)
- GCG (glucagon)
- GNAT3 (G protein subunit alpha transducin 3)
- KCNQ1 (potassium voltage-gated channel subfamily Q member 1)
- LEP (leptin)
- LGR5 (leucine rich repeat containing G protein-coupled receptor 5)
- PYY (peptide YY)
- REEP1 (receptor accessory protein 1)
- RGS21 (regulator of G protein signaling 21)
- RTP1 (receptor transporter protein 1)
- SNCA (synuclein alpha)
- TAS1R1 (taste 1 receptor member 1)
- TAS1R2 (taste 1 receptor member 2)
- TAS1R3 (taste 1 receptor member 3)
- TAS2R1 (taste 2 receptor member 1)
- TAS2R10 (taste 2 receptor member 10)
- TAS2R14 (taste 2 receptor member 14)
- TAS2R16 (taste 2 receptor member 16)
- TAS2R3 (taste 2 receptor member 3)
- TAS2R31 (taste 2 receptor member 31)
- TAS2R38 (taste 2 receptor member 38)
- TAS2R39 (taste 2 receptor member 39)
- TAS2R4 (taste 2 receptor member 4)
- TAS2R42 (taste 2 receptor member 42)
- TAS2R43 (taste 2 receptor member 43)
- TAS2R46 (taste 2 receptor member 46)
- TAS2R8 (taste 2 receptor member 8)
- TGFB3 (transforming growth factor beta 3)
- TRPA1 (transient receptor potential cation channel subfamily A member 1)
- TRPM5 (transient receptor potential cation channel subfamily M member 5)
